Organism: Homo sapiens
Source: Harmonizome dataset GAD Gene-Disease Associations
Set type: disease
Association: gene-disease associations curated from genetic association studies
Measurement: genetic association by data aggregation from genome-wide association and other genetic association studies

Genes (26):
GSTM1, VDR, VHL, GSTT1, EPAS1, XRCC3, XRCC1, IL4, ERCC2, ERCC5, SCARB1, TNF, MCM6, VEGFA, KRAS, MDM2, ESR1, CYP3A4, ABCB1, COMT, NKIRAS1, EGFR, EGF, TP53, CYP3A5,
XPC

Gene list: carcinoma, renal cell; kidney neoplasms; renal cell carcinoma
disease cluster belonging to disease group cancer (Genetic Association Database)
